Organism: Mus musculus
Source: Mouse Genome Informatics, Mammalian Phenotype annotations of single-gene genotypes

Genes whose perturbation gives this phenotype (8):
- Acan (aggrecan): Acan<cmd>/Acan<cmd> PMID:632744
- Slc40a1 (solute carrier family 40 (iron-regulated transporter), member 1): Slc40a1<tm1.1Mmfe>/Slc40a1<tm1.1Mmfe> PMID:25100063
- G0s2 (G0/G1 switch gene 2): G0s2<tm1(KOMP)Vlcg>/G0s2<tm1(KOMP)Vlcg> PMID:24194501
- Agl (amylo-1,6-glucosidase, 4-alpha-glucanotransferase): Agl<tm1Geno>/Agl<tm1Geno> PMID:25092169
- Slc48a1 (solute carrier family 48 (heme transporter), member 1): Slc48a1<em1Ih>/Slc48a1<em1Ih> PMID:31571584
- Myh10 (myosin, heavy polypeptide 10, non-muscle): Myh10<tm2Rsad>/Myh10<tm2Rsad> PMID:9356462
- Spi1 (Spi-1 proto-oncogene): Spi1<tm1Ram>/Spi1<tm1Ram> PMID:8896458
- Spta1 (spectrin alpha, erythrocytic 1): Spta1<sph>/Spta1<sph> PMID:14451913

Phenotype: dark liver
liver has a darker color than normal
Identifier: MP:0014605
Parent terms: is a abnormal liver morphology
